Organism: Homo sapiens
Source: ChEA3 tissue library, adipose
Content: genes co-expressed with the factor in samples of this tissue

Co-expressed genes (300):
ZNF280A NKAIN1 SERPINB4 SERPINA9 MMP3 IL1B MMP1 CSF3 MMP10 FGF19 CXCL1 CXCL5 CSF2 LCE3D WTAPP1 PLAU IL1A CXCL3 IL24 EREG AC073135.3 CES5A B3GALNT2P1 TFPI2 CXCL6
CXCL8 E2F7 CALCA CAMK1G CEACAMP9 SERPINB2 LIF ACOD1 TAGLN3 IL6 COXFA4L3 PTGS2 RP11-404P21.8 DNER NHLH2 POU2F2 RPSAP44 NRG1 GDNF PHLDA1 IL11 CDCP1 LRRC15 FRG2FP COL10A1
SLC16A6 SPRR2D LRRC17 TRIM36 TAC1 WNT7B GS1-184P14.2 TMEM132A NR0B1 IVL SH2D5 IL36G PDCL3P3 ITGA2 SLC10A4 NAMPTP1 PRDM13 FOXQ1 TXNP5 CHRNA9 ADORA2A PMAIP1 GPR68 HMGA2 SCG5
LPXN BEX1 C6orf58 RP11-82H13.2 ELFN2 EPHB1 CACNG7 BEX2 MFSD2B UCN2 IL36RN RP11-432N13.2 DRD2 DCLK3 HSPA5 NKX2-4 RP11-3J10.7 NAMPTP3 AC007919.18 IER3 SNRPFP1 RND3 STC1 CEACAMP7 HSPE1P3
PSME2P2 OLIG2 DUXAP6 RP11-312J18.5 CD274 INHBA SERPINB8 TMA16P1 HTR7 AC098614.2 EEF1E1P1 AFP GAPDHP14 ETV4 RAB27B AC009237.17 AC009238.7 RP5-1009N12.1 CLGN MMP12 GDF15 SLC22A31 TMEM233 HSPH1 MDK
HMGA1P1 TRPA1 SYTL5 COL7A1 PID1 BUB3P1 KB-1396H2.2 HMGN2P31 SYNGR3 PLEK2 CERS1 FDX1P1 RP11-760D2.10 FBLL1 LIMK1 RXFP3 STEAP1B SERPINA2 MEX3A RP11-114H23.3 IL12A WNT5A C1orf94 TGM2 RP13-444K19.1
NKX2-6 HKDC1 IGF2BP1 ACP7 AD000091.3 AP000936.1 HMX3 HAS2 PDLIM4 FHOD3 LCE2A MCIDAS CNIH3 CES1P2 PSME2 PNLIPRP3 TSGA10IP PKM MFSD2A GFPT2 PLEKHG4B CDC25C ARSI GDF1 ALX1
MRPL50P2 KCNS1 EVA1A SLC35F2 VGF EHF IGHV7-40 DSCR4 HNRNPC BDKRB1 DLL3 FOSL1 CD44 CT45A1 NPY IGHVII-33-1 GAGE12J TUFMP1 CKAP2L NEFH MGAT5B SPANXD CYP26A1 RP11-167P23.2 MAGEA1
COL22A1 CGB3 RPLP0P2 CDCA5 ATP2B1 GAGE2E CXCL2 RPL24P7 NPBWR1 GAGE13 GAGE2A GAGE12C GAGE12D HMGN2P6 ARL14EPL KRT81 GAGE12F GAGE12G CT45A3 ST3GAL1 IGHVII-44-2 FBXL21P PAGE1 COLEC10 TOX2
MAGEA2B FOXR2 SPANXA1 SPANXA2 MAGEA6 GJA3 MAGEC2 LHX1 SMS HMSD RP11-408E5.4 RP11-215A19.2 ITGA3 CDC25A NETO2 CCNJL PHLDA2 TYRP1 PDIA4 CSAG2 DAZL AC103563.3 FAM133A MAGEA12 CSAG1
RP11-570J4.1 SACK1G COX6CP13 RP11-134K13.2 CDC6 MAGEA11 GPRIN1 ADTRP MAGEA3 HYOU1 IGHVIII-38-1 RELL2 APOBEC3B OSMR NPTX1 RP4-641G12.4 TFAP2A SPANXB1 HMGB1P20 TMEM82 PRAME STRA6 GAGE1 TIMCCP1 TSPY5P
TDO2 IL36B KIF4A CT45A10 SPANXC SHISAL1 AC007163.1 OR7H1P TMEM51 RPS17P5 PLK2 UGT3A2 CEACAM18 RPL41P2 MEIOB CT83 VENTXP5 IGF2BP3 NSUN2 VSTM2B CTD-2134P3.2 AHRR HOMER2P1 MAGEC1 RP11-402P6.12

Transcription factor: ZIC2 (Zic family zinc finger 2)
